Organism: Homo sapiens
Source: Enrichr library Rummagene transcription factors
Set type: gene sets mined from supplementary tables of open-access papers
Resource: https://rummagene.com/

Genes (89):
ACP1 AIMP2 APEX1 CCT7 CDK4 CLNS1A CNBP COPS5 COX5A CYC1 DUT EEF1B2 EIF2S2 EIF3B EIF3D EIF4A1 ERH EXOSC7 FBL H2AZ1 HNRNPA1 HNRNPA1L2 HNRNPA1L3 ILF2 IMPDH2
LDHA LSM2 LSM7 MAD2L1 MCM5 MRPL23 MRPL9 MRPS18B NAA11 NAP1L1 NHP2 NME1 NPM1 PCBP1 PCNA PGK1 PHB1 PHB2 POLD2 PPIA PPM1G PRPF31 PSMA1 PSMA2 PSMA4
PSMA6 PSMA7 PSMB3 PSMD8 RACK1 RAN RANBP1 RFC4 RPL14 RPL18 RPL22 RPL34 RPLP0 RPLP0P6 RPS10 RPS2 RPS3 RPS5 RPS6 RRP9 RUVBL2 SLC25A3 SNRPA SNRPA1 SNRPB2
SNRPD2 SNRPG SNRPGP15 SRM SRSF7 SSBP1 TRIM28 TUFM TXNL4A U2AF1 UBE2L3 UBE2L5 VDAC3 YWHAE

Gene set: PMC8058711-thnov11p5831s5.xls-Sheet1-SsD Vs MYC TARGET V1 MYC
Study: PMC8058711
